microtubule severing
Arabidopsis thaliana, Gene Ontology annotations

The process in which a microtubule is broken down into smaller segments. Severing enzymes remove dimers from the middle of the filament to create new ends, unlike depolymerizing kinesins that use ATP to uncap microtubules at their ends.

Identifier: GO:0051013
Parent terms: is a microtubule cytoskeleton organization
Aspect: biological process
Evidence codes: IBA biological aspect of ancestor; IEA electronic annotation; IMP mutant phenotype

Genes annotated directly (7):
- DWA3 (Transducin/WD40 repeat-like superfamily protein): involved in, IMP PMID:28978669; IEA
- AT5G08390 (Transducin/WD40 repeat-like superfamily protein): involved in, IMP PMID:28978669; IEA
- ERH3 (P-loop containing nucleoside triphosphate hydrolases superfamily protein): involved in, IMP PMID:28978669; IEA; IBA
- AT2G45500 (AAA-type ATPase family protein): involved in, IBA
- AT3G27120 (P-loop containing nucleoside triphosphate hydrolases superfamily protein): involved in, IBA
- AT1G11160 (Transducin/WD40 repeat-like superfamily protein): involved in, IMP PMID:28978669; IEA
- AT5G23430 (Transducin/WD40 repeat-like superfamily protein): involved in, IMP PMID:28978669; IEA
